# Ballismus

Organism: Homo sapiens
Source: DisGeNET, curated associations
Class: Disease or Syndrome

Associated genes (6):
- CP (ceruloplasmin): score 0.30; CTD; 1 papers
- DRD2 (dopamine receptor D2): score 0.30; CTD; 1 papers
- HTR2A (5-hydroxytryptamine receptor 2A): score 0.30; CTD; 1 papers
- OPRM1 (opioid receptor mu 1): score 0.30; CTD; 1 papers
- PDYN (prodynorphin): score 0.30; CTD; 1 papers
- PPP1R1B (protein phosphatase 1 regulatory inhibitor subunit 1B): score 0.30; CTD; 1 papers

UMLS: C0752196
